NVP-BEZ235 CTD 00004861
Homo sapiens, Enrichr library DSigDB

Set type: genes related to a drug: targets, kinase assay hits, perturbation signatures and literature links
Resource: http://tanlab.ucdenver.edu/DSigDB/DSigDBv1.0/

Genes (20):
- CDKN1A (cyclin dependent kinase inhibitor 1A)
- TDP1 (tyrosyl-DNA phosphodiesterase 1)
- RPS6KB1 (ribosomal protein S6 kinase B1)
- NFE2L2 (NFE2 like bZIP transcription factor 2)
- MAPK1 (mitogen-activated protein kinase 1)
- MAP1LC3A (microtubule associated protein 1 light chain 3 alpha)
- CCND1 (cyclin D1)
- CASP3 (caspase 3)
- EIF4EBP1 (eukaryotic translation initiation factor 4E binding protein 1)
- PTEN (phosphatase and tensin homolog)
- AKT1 (AKT serine/threonine kinase 1)
- PIK3CA (phosphatidylinositol-4,5-bisphosphate 3-kinase catalytic subunit alpha)
- SQSTM1 (sequestosome 1)
- MTOR (mechanistic target of rapamycin kinase)
- RPS6 (ribosomal protein S6)
- BIRC5 (baculoviral IAP repeat containing 5)
- PARP1 (poly(ADP-ribose) polymerase 1)
- OGT (O-linked N-acetylglucosamine (GlcNAc) transferase)
- MAPK3 (mitogen-activated protein kinase 3)
- RB1 (RB transcriptional corepressor 1)
